negative regulation of steroid hormone biosynthetic process
Rattus norvegicus, Gene Ontology annotations

Any process that decreases the frequency, rate or extent of the chemical reactions and pathways resulting in the formation of steroid hormones,compounds with a 1, 2, cyclopentanoperhydrophenanthrene nucleus that act as hormones.

Identifier: GO:0090032
Parent terms: is a negative regulation of steroid biosynthetic process; is a negative regulation of hormone biosynthetic process; is a regulation of steroid hormone biosynthetic process
Child terms with annotated genes: negative regulation of glucocorticoid biosynthetic process (5); negative regulation of aldosterone biosynthetic process (4)
Aspect: biological process
Evidence codes: ISO sequence orthology

Genes annotated directly (1):
- Pde8b (phosphodiesterase 8B): acts upstream of or within, ISO

Further genes annotated to more specific terms (5):
Dkk3, Atp1a1, Bmp5, Rest, Bmp2
